Gene list: LB996-RCC
Species: Homo sapiens
Database: Harmonizome dataset GDSC Cell Line Gene Expression Profiles
Set type: cell line
Association: gene-cell line associations by differential expression of gene across cell lines
Measurement: gene expression by microarray

High expression (129):
TPMT, LPCAT3, PTP4A1, DNAJB12, H4C8, H2BC12L, PGM1, BHMT2, KDELR1, UXS1, KCNIP1, H2BC6, ZNF702P, ARL1, PDK4, SULT1A2, SEC61A1, TNFAIP1, PDE10A, SULT1A1, DHCR24, ZNF747, GNAI1, ARPC3, NID2,
PRDX3, MGST3, EPHA7, FNDC4, ITFG1, TFPI, PGRMC1, CTNS, ZNF665, SPON1, NAPA, SAR1A, H2BC7, FBXO21, MCTP1, SPP1, ITM2B, ARL2BP, H2BC9, TLR3, HERPUD1, HPD, H2BC12, KCNJ16, NME5,
MCTP2, CCN3, SRPRB, MRPL33, ISOC2, ATP9B, TAPBPL, HLF, IQCK, ADAM15, GCKR, PDGFRL, ACSL1, MYL6, FMOD, C1S, RBP4, ANXA4, HEXIM1, PTTG1IP, VCAN, TBL2, PCYT1A, CLDN1, HIF1A,
CTSO, GPRC5C, ALDH2, LDHB, TESC, LAPTM4B, HAVCR1, AKR1B1, HLA-G, ISCU, TRAPPC2L, COX7A1, COL4A3, CFAP70, TCEAL9, GLYR1, EMX2, COL4A4, ECHDC1, SEC22B, NNMT, SOD2, H2BC10, ADAM10, CSF1,
FGF18, H2BC4, PLEKHA2, ZNF415, H1-2, VPS33A, TMED2, PPP4C, BCO1, EHHADH, GDE1, TRAM1, HOXA9, ROR1, TMBIM6, CAPZA2, PHTF1, ADH5, CCL2, RAB21, DLD, SLC25A30, MXRA5, TTC4, LEPR,
KDELR2, SGCE, DOCK4, COPB2

Low expression (316):
SBNO2, BRPF1, FOXJ3, SF3A1, CROCC, ATP4B, SRSF4, NOL12, ZNF551, PLCD1, PROC, NARF, TIAM2, CYP1A1, BSDC1, MUTYH, SETD5, SP4, PTPRA, PRDM2, SETD2, INSR, EXOSC10, RBM6, PDE6H,
UBAP2, ADAM8, TRIM36, EIF3L, CABIN1, RARA, PEX26, TOMM70, KCNG2, PPM1E, TRIM52, MTMR3, SPO11, GGA1, SLC15A1, TYRP1, HMGXB4, FLJ13224, VPS16, YPEL1, SBF1, POLDIP3, TFIP11, POLR1E, SS18L1,
ZBTB5, STX16, GUCA1B, UBE2O, LZTS3, MAGEA12, DHX30, PACS1, OPRK1, HDAC1, USP48, EP300, CRLF2, JPH2, THOC5, AMELY, UCKL1, RBM15B, PACSIN2, SUV39H1, C1QB, SMARCC1, VAMP2, AGO3, PBRM1,
GTPBP8, SNU13, CRX, SRSF6, UBE4B, OGT, NAGA, KDM1A, IL12B, TAOK1, BBOX1, ZNF337, LIN7B, GNB1, AGAP2, TOP3B, KDM5C, COL1A2, PRKAB2, DDN, MASP2, NKTR, SCN11A, DHX34, PDE1C,
FBXO7, MKNK1, PSG5, ZNF345, PKDREJ, BCL2A1, KRT33A, BANP, KCNJ9, SPAST, RBM4B, SETD1A, CLSTN2, PEX14, RALY, PI4KA, GPR3, ALDOAP2, MEP1A, ALPL, MADD, RERE, KLRC4, CD19, SPINK1,
CSNK2A1, MYH4, PDP1, PTGDR, PIAS1, VPS72, JARID2, HACD2, IQCB1, KPNA6, APOC1, PIGV, OR2J3, DDX31, CASC3, GABPB1-IT1, CEP131, NRDC, GFRA3, CDC42, QTRT2, FFAR2, BMP5, RYBP, GPATCH8,
GNL2, PYY, GTF2E1, MAST2, LAT2, BAG6, RPIA, AGO1, MC3R, CRLF3, INPP5J, RGS7, ELAPOR1, KIR2DS2, IMPDH2, ZFTRAF1, ADCY8, HTR7P1, DENND1C, AKAP1, HDHD5, HERC1, PDE8A, RANBP9, PDE6D,
THPO, CNTRL, SIX3, OXSR1, CSPG4, EPHA3, ARID1A, CELA3A, CD248, ATP13A2, HIC2, SYCP1, KIF3C, EGR3, DUOX2, GNA14, IL16, S100PBP, CRYGC, KHDRBS1, UQCRH, CSAG2, YRDC, SART1, GTPBP1,
COPS7B, FAM89B, GSK3B, ZNF74, MMP17, ARHGAP33, MEN1, OGG1, COX6A2, BRD1, GON4L, TAB1, CPSF1, PITPNB, SPEN, WDR5B, UBAC1, MPO, DAAM1, EZH1, MKRN3, GDF9, PUM1, LMBR1L, CDH5,
LARS1, EMCN, IQCC, QRICH1, HYAL3, RFPL1S, HYAL4, ITGA8, PANK2, BMP15, GAD2, NOC2L, DGKD, TAF1, PRSS22, EHMT2, RPL22, SOX21, KIF21B, CDK5R2, TBX1, NR1I2, NOL9, LRRC41, TPR,
HDAC11, ULK1, IL17B, POLR2E, CIRBP, SNRPD3, PRRC2B, POLRMT, ANKRD28, ADSL, PHLPP1, PAPOLG, ZNF419, SLC17A2, SENP7, TOP2B, KDM6A, GNB1L, NUMA1, HNRNPR, HIVEP3, DCAF1, GCAT, ZNF211, PRDM9,
CEP152, TFAP2B, DNAJC11, PPCDC, FGF21, SLC25A28, EIF1B, RBM5, DKKL1, ABCC10, EFNB3, CD1C, MIER2, CD300A, SACK1E, PPP3CB, LZTR1, INPP5B, SUGP1, STRADA, NT5DC2, SLC39A2, FGF1, HEMK1, FGF4,
LUZP4, SF3A3, PYY2, MYO3A, LUZP1, RSPH6A, VAX2, PLA2G2F, RAD21, CACNA1S, SUZ12, LRRFIP2, TCF3, CH25H, SAMM50, GSTA1
